Gene list: PMC9691391-7945884.f3.pdf-45-ENSG00000008441 NFIX
Species: Homo sapiens
Database: Enrichr library Rummagene transcription factors
Study: PMC9691391
Set type: gene sets mined from supplementary tables of open-access papers
Resource: https://rummagene.com/

Genes (51):
ABL1 ADCK5 ADCY7 ADORA1 AGPAT3 AOX1 ATP2B3 ATP6V0D1 BRPF3 CAMK2D CDC20 CDC37 CDC42EP4 CEBPZOS CIB1 CRTAC1 CYP2S1 DLX2 DYNLT3 ENTR1 ERGIC1 FGF2 GPATCH8 GRK6 GTF3C6
HHAT HIF1AN IDH3A IFIT2 IQSEC3 KCNJ8 LMNA MAP3K12 MAST2 METTL23 MYOZ3 NFXL1 NHEJ1 PARP8 PPIA RER1 SLCO5A1 ST8SIA3 TARDBP TRIM62 VPS37A WDR12 ZBTB1 ZNF282 ZNF608
ZSWIM6
